NDUFA10 (Homo sapiens): relations recorded in curated interaction databases

NDUFA10 interacts with AARS2 (BioGRID) [PMID 34079125]; ABCC2 (BioGRID) [PMID 22939629]; ACAD10 (IntAct/BioGRID) [PMID 26186194, 28514442, 33961781]; ACE2 (BioGRID) [PMID 36057605]; ACTR2 (BioGRID) [PMID 35271311]; AMACR (BioGRID) [PMID 33961781]; ASB2 (IntAct/BioGRID) [PMID 30021884]; ASXL1 (BioGRID) [PMID 36180891]; ASXL2 (BioGRID) [PMID 36180891]; AURKA (BioGRID) [PMID 32989298, 33961781]; B3GNT2 (IntAct/BioGRID) [PMID 26186194, 28514442, 33961781]; BCKDK (BioGRID) [PMID 26186194]; BIRC3 (BioGRID) [PMID 30948266]; BMPR1A (BioGRID) [PMID 27684187]; BRCC3 (IntAct/BioGRID) [PMID 19615732]; BRD4 (BioGRID) [PMID 30554943]; BSG (BioGRID) [PMID 34709727]; C15orf48 (BioGRID) [PMID 27499296]; C9orf78 (BioGRID) [PMID 35241646]; CCNF (BioGRID) [PMID 36114006]; CDC42 (BioGRID) [PMID 31871319]; CFTR (IntAct) [PMID 36012204]; CLPP (IntAct/BioGRID) [PMID 26186194, 28514442, 32628020]; CLUH (IntAct/BioGRID) [PMID 26186194, 28514442, 33961781]; COX4I1 (BioGRID) [PMID 26344197].
NDUFA10 interacts with COX5B (BioGRID) [PMID 26344197]; COX6B1 (BioGRID) [PMID 27499296]; COX8A (BioGRID) [PMID 34079125]; CS (BioGRID) [PMID 34079125]; CUL3 (BioGRID) [PMID 35563538]; DCX (IntAct/BioGRID) [PMID 28514442, 33961781]; DECR1 (IntAct/BioGRID) [PMID 26186194, 28514442, 33961781]; DHRS4 (IntAct/BioGRID) [PMID 26186194, 28514442, 33961781]; DNAJC30 (BioGRID) [PMID 33961781]; DSCR9 (IntAct) [PMID 35914814]; EGLN3 (BioGRID) [PMID 26972000]; ENG (IntAct/BioGRID) [PMID 31540324]; ESR1 (IntAct/BioGRID) [PMID 31527615]; ESR2 (BioGRID) [PMID 29509190]; FAHD1 (BioGRID) [PMID 33961781]; FHIP2B (IntAct) [PMID 34882091]; FOXRED1 (BioGRID) [PMID 25678554]; FSCN1 (BioGRID) [PMID 31298480]; GABRA1 (BioGRID) [PMID 36030824]; GOLT1B (IntAct/BioGRID) [PMID 26496610]; HDAC1 (BioGRID) [PMID 34709266]; HDAC11 (IntAct/BioGRID) [PMID 23752268]; HDLBP (BioGRID) [PMID 36244648]; HSCB (IntAct/BioGRID) [PMID 28380382]; HSPD1 (IntAct/BioGRID) [PMID 29568061].
NDUFA10 interacts with IMMT (BioGRID) [PMID 26344197]; KAT6A (BioGRID) [PMID 36180891]; KDM1A (BioGRID) [PMID 34709266]; KDM1B (IntAct/BioGRID) [PMID 26186194, 28514442, 33961781]; KIF14 (BioGRID) [PMID 31586073]; LARS2 (BioGRID) [PMID 33961781]; LCOR (IntAct) [PMID 35914814]; LGALS9 (BioGRID) [PMID 31995728]; LGR4 (BioGRID) [PMID 24639526]; LRRK2 (IntAct) [PMID 31046837]; MAD2L2 (BioGRID) [PMID 30154076]; MAP2K1 (IntAct/BioGRID) [PMID 31980649]; MAPT (IntAct) [PMID 35063084]; MDC1 (BioGRID) [PMID 22990118]; MIDEAS (IntAct/BioGRID) [PMID 26496610]; MME (IntAct/BioGRID) [PMID 17342744]; MPV17 (BioGRID) [PMID 22939629]; MRM2 (BioGRID) [PMID 33961781]; MT-ND1 (IntAct) [PMID 19688755]; MT-ND4 (IntAct) [PMID 19688755]; MTIF2 (IntAct/BioGRID) [PMID 26186194, 28514442, 33961781]; NDUFA1 (BioGRID) [PMID 33961781]; NDUFA11 (IntAct/BioGRID) [PMID 19688755, 24344204]; NDUFA12 (IntAct/BioGRID) [PMID 19688755, 26344197]; NDUFA13 (IntAct) [PMID 19688755].
NDUFA10 interacts with NDUFA2 (IntAct) [PMID 19688755]; NDUFA4 (IntAct/BioGRID) [PMID 19688755, 27499296]; NDUFA5 (IntAct/BioGRID) [PMID 19688755, 30021884]; NDUFA6 (IntAct) [PMID 12611891, 19688755]; NDUFA7 (IntAct/BioGRID) [PMID 19688755, 33961781]; NDUFA8 (IntAct) [PMID 19688755]; NDUFA9 (IntAct/BioGRID) [PMID 19688755, 24344204, 33961781]; NDUFAF5 (IntAct/BioGRID) [PMID 26186194, 28514442, 33961781]; NDUFAF7 (IntAct/BioGRID) [PMID 26186194, 28514442, 33961781]; NDUFB10 (IntAct) [PMID 19688755]; NDUFB11 (IntAct/BioGRID) [PMID 19688755, 28514442, 33961781]; NDUFB3 (IntAct/BioGRID) [PMID 19688755, 33961781]; NDUFB5 (IntAct) [PMID 19688755]; NDUFB7 (IntAct/BioGRID) [PMID 19688755, 26344197, 33961781]; NDUFB8 (IntAct) [PMID 19688755]; NDUFB9 (IntAct) [PMID 19688755]; NDUFC2 (IntAct/BioGRID) [PMID 19688755, 33961781]; NDUFS1 (IntAct) [PMID 19688755]; NDUFS2 (IntAct/BioGRID) [PMID 19688755, 26344197]; NDUFS3 (IntAct/BioGRID) [PMID 19688755, 27499296]; NDUFS4 (IntAct) [PMID 19688755]; NDUFS5 (IntAct) [PMID 19688755]; NDUFS6 (IntAct/BioGRID) [PMID 19688755, 33961781]; NDUFS7 (IntAct/BioGRID) [PMID 19688755, 33961781]; NDUFS8 (IntAct) [PMID 19688755].
NDUFA10 interacts with NDUFV1 (IntAct/BioGRID) [PMID 19688755, 26344197]; NDUFV2 (IntAct/BioGRID) [PMID 19688755, 22939629, 33961781]; NDUFV3 (IntAct/BioGRID) [PMID 19688755, 33961781]; NFKB1 (IntAct) [PMID 25609649]; NR2C2 (BioGRID) [PMID 30463901]; NRP1 (BioGRID) [PMID 34709727]; NTRK1 (BioGRID) [PMID 25921289]; PCNA (IntAct) [PMID 26030842]; PDHA1 (BioGRID) [PMID 34079125]; PHB1 (BioGRID) [PMID 27025967]; PHF21A (BioGRID) [PMID 34709266]; PJA2 (BioGRID) [PMID 35918402]; PLEKHA4 (BioGRID) [PMID 31091453]; PLK1 (IntAct/BioGRID) [PMID 26496610]; PLXDC2 (BioGRID) [PMID 26186194, 33961781]; PPOX (BioGRID) [PMID 26186194]; PRC1 (BioGRID) [PMID 31586073]; PRKN (BioGRID) [PMID 24244333, 35256949]; QRSL1 (BioGRID) [PMID 33961781]; RAB8A (IntAct/BioGRID) [PMID 27173435]; RAF1 (BioGRID) [PMID 36244648]; RCOR1 (BioGRID) [PMID 34709266]; RHOA (BioGRID) [PMID 31871319]; RHOD (BioGRID) [PMID 31871319]; RHOF (BioGRID) [PMID 31871319].
NDUFA10 interacts with RHOH (BioGRID) [PMID 31871319]; RHOU (BioGRID) [PMID 31871319]; RHOV (BioGRID) [PMID 31871319]; RIPK4 (IntAct/BioGRID) [PMID 26972000]; RND2 (BioGRID) [PMID 31871319]; RNF123 (BioGRID) [PMID 26186194]; RNF2 (BioGRID) [PMID 24457600]; RNF5 (BioGRID) [PMID 32614325]; RSPRY1 (IntAct/BioGRID) [PMID 26186194, 28514442, 33961781]; RYBP (IntAct) [PMID 34316702]; SAT2 (IntAct/BioGRID) [PMID 30021884]; SDHB (BioGRID) [PMID 22939629]; SIRT3 (IntAct/BioGRID) [PMID 26186194, 28514442]; SOAT1 (IntAct/BioGRID) [PMID 29128334]; SPATA20 (IntAct/BioGRID) [PMID 26186194, 27499296, 28514442, 33961781]; SPRTN (BioGRID) [PMID 33567341]; SPSB4 (BioGRID) [PMID 33961781]; TAX1BP1 (BioGRID) [PMID 33545068]; TBC1D32 (BioGRID) [PMID 32060556]; TIPARP (BioGRID) [PMID 35439318]; TRAP1 (BioGRID) [PMID 34079125]; TRIM43 (BioGRID) [PMID 33961781]; TRIM67 (BioGRID) [PMID 36215168]; UQCRB (BioGRID) [PMID 26344197]; UQCRQ (BioGRID) [PMID 26344197].
NDUFA10 interacts with VAPA (IntAct/BioGRID) [PMID 26496610]; WIPI1 (BioGRID) [PMID 33499712]; WIPI2 (IntAct) [PMID 20562859].
NDUFA10 is affected by FAD (IntAct) [PMID 14681455, 16756485, 16828051, 24344204, 30030361]; FMN(3-) (IntAct) [PMID 14681455, 16756485, 16828051, 24344204, 30030361]; Fe2S2 iron-sulfur cluster (IntAct) [PMID 14681455, 16756485, 16828051, 24344204, 30030361]; Fe4S4 iron-sulfur cluster (IntAct) [PMID 14681455, 16756485, 16828051, 24344204, 30030361]; iron-sulfur cluster (IntAct) [PMID 14681455, 16756485, 16828051, 24344204, 30030361].
NDUFA10 is in a complex with MT-ND1 (IntAct/CORUM) [PMID 12611891, 14681455, 15317750, 16756485, 16828051, 24344204 and 1 more]; MT-ND2 (IntAct/CORUM) [PMID 12611891, 14681455, 15317750, 16756485, 16828051, 24344204 and 1 more]; MT-ND3 (IntAct/CORUM) [PMID 12611891, 14681455, 15317750, 16756485, 16828051, 24344204 and 1 more]; MT-ND4 (IntAct) [PMID 14681455, 16756485, 16828051, 24344204, 30030361]; MT-ND4L (IntAct/CORUM) [PMID 12611891, 14681455, 15317750, 16756485, 16828051, 24344204 and 1 more]; MT-ND5 (IntAct/CORUM) [PMID 12611891, 14681455, 16756485, 16828051, 24344204, 30030361]; MT-ND6 (IntAct/CORUM) [PMID 12611891, 14681455, 15317750, 16756485, 16828051, 24344204 and 1 more]; NDUFA1 (IntAct/CORUM) [PMID 12611891, 14681455, 15317750, 16756485, 16828051, 24344204 and 1 more]; NDUFA11 (IntAct/CORUM) [PMID 12611891, 14681455, 16756485, 16828051, 24344204, 30030361]; NDUFA12 (IntAct/CORUM) [PMID 12611891, 14681455, 16756485, 16828051, 24344204, 30030361]; NDUFA13 (IntAct/CORUM) [PMID 12611891, 14681455, 16756485, 16828051, 24344204, 30030361]; NDUFA2 (IntAct/CORUM) [PMID 12611891, 14681455, 16756485, 16828051, 24344204, 30030361]; NDUFA3 (IntAct/CORUM) [PMID 12611891, 14681455, 15317750, 16756485, 16828051, 24344204 and 1 more]; NDUFA4 (CORUM) [PMID 12611891]; NDUFA5 (IntAct/CORUM) [PMID 12611891, 14681455, 16756485, 16828051, 24344204, 30030361]; NDUFA6 (IntAct/CORUM) [PMID 12611891, 14681455, 15317750, 16756485, 16828051, 24344204 and 1 more]; NDUFA7 (IntAct/CORUM) [PMID 12611891, 14681455, 16756485, 16828051, 24344204, 30030361]; NDUFA8 (IntAct/CORUM) [PMID 12611891, 14681455, 15317750, 16756485, 16828051, 24344204 and 1 more]; NDUFA9 (IntAct/CORUM) [PMID 12611891, 14681455, 15317750, 16756485, 16828051, 17438127 and 2 more]; NDUFAB1 (IntAct/CORUM) [PMID 12611891, 14681455, 16756485, 16828051, 24344204, 30030361]; NDUFB1 (IntAct/CORUM) [PMID 12611891, 14681455, 16756485, 16828051, 24344204, 30030361]; NDUFB10 (IntAct/CORUM) [PMID 12611891, 14681455, 16756485, 16828051, 24344204, 30030361]; NDUFB11 (IntAct/CORUM) [PMID 12611891, 14681455, 16756485, 16828051, 24344204, 30030361]; NDUFB2 (IntAct/CORUM) [PMID 12611891, 14681455, 16756485, 16828051, 24344204, 30030361]; NDUFB3 (IntAct/CORUM) [PMID 12611891, 14681455, 16756485, 16828051, 24344204, 30030361].
NDUFA10 is in a complex with NDUFB4 (IntAct/CORUM) [PMID 12611891, 14681455, 16756485, 16828051, 24344204, 30030361]; NDUFB5 (IntAct/CORUM) [PMID 12611891, 14681455, 16756485, 16828051, 24344204, 30030361]; NDUFB6 (IntAct/CORUM) [PMID 12611891, 14681455, 16756485, 16828051, 24344204, 30030361]; NDUFB7 (IntAct/CORUM) [PMID 12611891, 14681455, 16756485, 16828051, 24344204, 30030361]; NDUFB8 (IntAct/CORUM) [PMID 12611891, 14681455, 16756485, 16828051, 17438127, 24344204 and 1 more]; NDUFB9 (IntAct/CORUM) [PMID 12611891, 14681455, 16756485, 16828051, 24344204, 30030361]; NDUFC1 (IntAct/CORUM) [PMID 12611891, 14681455, 15317750, 16756485, 16828051, 24344204 and 1 more]; NDUFC2 (IntAct/CORUM) [PMID 12611891, 14681455, 16756485, 16828051, 24344204, 30030361]; NDUFS1 (IntAct/CORUM) [PMID 12611891, 14681455, 16756485, 16828051, 17438127, 24344204 and 1 more]; NDUFS2 (IntAct/CORUM) [PMID 12611891, 14681455, 16756485, 16828051, 17438127, 24344204 and 1 more]; NDUFS3 (IntAct/CORUM) [PMID 12611891, 14681455, 16756485, 16828051, 24344204, 30030361]; NDUFS4 (IntAct/CORUM) [PMID 12611891, 14681455, 16756485, 16828051, 17438127, 24344204 and 1 more]; NDUFS5 (IntAct/CORUM) [PMID 12611891, 14681455, 15317750, 16756485, 16828051, 24344204 and 1 more]; NDUFS6 (IntAct/CORUM) [PMID 12611891, 14681455, 16756485, 16828051, 17438127, 24344204 and 1 more]; NDUFS7 (IntAct/CORUM) [PMID 12611891, 14681455, 16756485, 16828051, 17438127, 24344204 and 1 more]; NDUFS8 (IntAct/CORUM) [PMID 12611891, 14681455, 16756485, 16828051, 24344204, 30030361]; NDUFV1 (IntAct/CORUM) [PMID 12611891, 14681455, 16756485, 16828051, 17438127, 24344204 and 1 more]; NDUFV2 (IntAct/CORUM) [PMID 12611891, 14681455, 16756485, 16828051, 17438127, 24344204 and 1 more]; NDUFV3 (IntAct/CORUM) [PMID 12611891, 14681455, 16756485, 16828051, 17438127, 24344204 and 1 more].